# Bone Marrow-memory B Cell

Organism: Homo sapiens
Source: Enrichr library Tabula Sapiens
Set type: marker genes of a cell type
Resource: https://tabula-sapiens-portal.ds.czbiohub.org/

Genes (100):
- RPL21 (ribosomal protein L21)
- RPL38 (ribosomal protein L38)
- RPS19 (ribosomal protein S19)
- RPS29 (ribosomal protein S29)
- JUND (JunD proto-oncogene, AP-1 transcription factor subunit)
- RPL11 (ribosomal protein L11)
- RPS7 (ribosomal protein S7)
- RPL13A (ribosomal protein L13a)
- RPL39 (ribosomal protein L39)
- MT-ND4 (mitochondrially encoded NADH dehydrogenase 4)
- RPS21 (ribosomal protein S21)
- HLA-DRA (major histocompatibility complex, class II, DR alpha)
- MT-ATP6 (mitochondrially encoded ATP synthase 6)
- RPL9 (ribosomal protein L9)
- RPL34 (ribosomal protein L34)
- RPL4 (ribosomal protein L4)
- RPS18 (ribosomal protein S18)
- TSC22D3 (TSC22 domain family member 3)
- RPS4X (ribosomal protein S4 X-linked)
- RPL26 (ribosomal protein L26)
- FTL (ferritin light chain)
- RPL28 (ribosomal protein L28)
- MT-ND4L (mitochondrially encoded NADH 4L dehydrogenase)
- RPS2 (ribosomal protein S2)
- RPS14 (ribosomal protein S14)
- HLA-B (major histocompatibility complex, class I, B)
- RPS8 (ribosomal protein S8)
- RPL5 (ribosomal protein L5)
- RPS24 (ribosomal protein S24)
- RPL29 (ribosomal protein L29)
- EEF1B2 (eukaryotic translation elongation factor 1 beta 2)
- DDX5 (DEAD-box helicase 5)
- RPL18A (ribosomal protein L18a)
- FAU (FAU ubiquitin like and ribosomal protein S30 fusion)
- RPL35A (ribosomal protein L35a)
- RPL27 (ribosomal protein L27)
- RPL7A (ribosomal protein L7a)
- RPL10A (ribosomal protein L10a)
- RPLP0 (ribosomal protein lateral stalk subunit P0)
- EIF1 (eukaryotic translation initiation factor 1)
- JUN (Jun proto-oncogene, AP-1 transcription factor subunit)
- EEF1A1 (eukaryotic translation elongation factor 1 alpha 1)
- RPS13 (ribosomal protein S13)
- RPLP1 (ribosomal protein lateral stalk subunit P1)
- RPLP2 (ribosomal protein lateral stalk subunit P2)
- RPL41 (ribosomal protein L41)
- RPL31 (ribosomal protein L31)
- RPS6 (ribosomal protein S6)
- MT-CYB (mitochondrially encoded cytochrome b)
- RPS15A (ribosomal protein S15a)
- TMSB10 (thymosin beta 10)
- RPL15 (ribosomal protein L15)
- CD74 (CD74 molecule)
- RPS28 (ribosomal protein S28)
- PTMA (prothymosin alpha)
- RPL3 (ribosomal protein L3)
- RPS20 (ribosomal protein S20)
- RPS11 (ribosomal protein S11)
- NACA (nascent polypeptide associated complex subunit alpha)
- TPT1 (tumor protein, translationally-controlled 1)
- UBA52 (ubiquitin A-52 residue ribosomal protein fusion product 1)
- RPS16 (ribosomal protein S16)
- RPL27A (ribosomal protein L27a)
- MT-ND5 (mitochondrially encoded NADH dehydrogenase 5)
- MT-CO3 (mitochondrially encoded cytochrome c oxidase III)
- MT-CO1 (mitochondrially encoded cytochrome c oxidase I)
- RPS26 (ribosomal protein S26)
- HLA-A (major histocompatibility complex, class I, A)
- RPL30 (ribosomal protein L30)
- RACK1 (receptor for activated C kinase 1)
- RPL37 (ribosomal protein L37)
- RPS15 (ribosomal protein S15)
- RPS23 (ribosomal protein S23)
- MT-ND1 (mitochondrially encoded NADH dehydrogenase 1)
- RPS3A (ribosomal protein S3A)
- RPL6 (ribosomal protein L6)
- RPL23A (ribosomal protein L23a)
- BTG1 (BTG anti-proliferation factor 1)
- RPS25 (ribosomal protein S25)
- RPS9 (ribosomal protein S9)
- RPS27A (ribosomal protein S27a)
- B2M (beta-2-microglobulin)
- MT-ND2 (mitochondrially encoded NADH dehydrogenase 2)
- RPL32 (ribosomal protein L32)
- RPL36 (ribosomal protein L36)
- RPS5 (ribosomal protein S5)
- TMSB4X (thymosin beta 4 X-linked)
- RPL12 (ribosomal protein L12)
- RPS27 (ribosomal protein S27)
- RPL35 (ribosomal protein L35)
- RPL14 (ribosomal protein L14)
- MT-ND3 (mitochondrially encoded NADH dehydrogenase 3)
- MT-CO2 (mitochondrially encoded cytochrome c oxidase II)
- RPL19 (ribosomal protein L19)
- RPSA (ribosomal protein SA)
- RPL18 (ribosomal protein L18)
- RPS3 (ribosomal protein S3)
- RPL8 (ribosomal protein L8)
- RPL37A (ribosomal protein L37a)
- TXNIP (thioredoxin interacting protein)
